cartilage disease
Drosophila melanogaster, Alliance of Genome Resources disease annotations

A connective tissue disease that is located in cartilage.

Identifier: DOID:1222
Synonyms: cartilage diseases; cartilage disorder; chondropathy
Parent terms: is a musculoskeletal system disease; is a connective tissue disease
Child terms with annotated genes: Tietze's syndrome (1); osteochondrodysplasia (187)
Evidence codes: IEA electronic annotation

Associated genes (1):
- dpp (decapentaplegic): implicated via orthology, IEA based on BMP4 (Hsa)

Further genes annotated to more specific terms (187):
Agps Alp1 Alp10 Alp11 Alp12 Alp2 Alp4 Alp5 Alp6 Alp7 Alp8 Alp9 arr Atf-2 babo bap beta3GalTII Bgb blp bnl boca botv Bro btl btv
Ccn CG1409 CG14613 CG14995 CG15208 CG15701 CG15743 CG2852 CG31115 CG31183 CG31637 CG31678 CG31743 CG3216 CG33061 CG33158 CG33934 CG34367 CG3769 CG4239 CG43366 CG4364 CG46385 CG4887 CG4896
CG5004 CG5065 CG5276 CG5359 CG6938 CG7218 CG7276 CG7457 CG8230 CG9550 cher Cog4 CrebA csw Cyp9f2 Ddr Ddrgk1 dlp dnc Dr eIF6 Etl1 FarO FIG4 frc
fz Galphai Galphao Galphas GlcAT-I Gmap Gnpat grn Gtpx hd HDAC6 hh htl iav IFT43 IFT52 in Indy Indy-2 Irk1 Irk3 KdelR LBR lili lilli
Lon Lrrk Marcal1 Med Mitf Mtap nan NANS nec Nmnat Oseg2 Oseg4 Oseg5 Oseg6 oxt Papss Pcyt1 Pcyt2 Pdi PEK Pex5 Pex7 phu Pisd Pka-R1
Pkg21D Plc21C Plod Plp Pop1 Prestin put Rab10 Rab8 rasp rempA rl Rnf146 RpL10 RpL13 RpL3 run RunxA RunxB RyR S1P S2P Sbds Sec15 Sec20
Sec24CD Sik3 slbo sll smal sotv Sox100B Sox14 Sp1 SPARC Spn42Da Spn42Db Spn42De Spn43Aa Spn43Ab Spn43Ad Spn53F Spn77Bb Spn77Bc Spn85F Spred Srp54k Sur Tak1 Takl1
Tbce tkv tld tok trol Trs20 Tsp ttv Ufsp2 wg Wnt2 Zip99C
